# RNA binding

Organism: Escherichia coli K-12
Source: Gene Ontology annotations
Aspect: molecular function
Evidence codes: EXP inferred from experiment; IBA biological aspect of ancestor; IDA direct assay; IEA electronic annotation; IMP mutant phenotype; IPI physical interaction; ISS sequence or structural similarity; NAS non-traceable author statement

Binding to an RNA molecule or a portion thereof.

Genes annotated directly (24):
- yhgF (RNA-binding protein YhgF): enables, EXP PMID:36987847
- ybiB (nonspecific DNA-binding protein YbiB): enables, IDA PMID:26063803
- thrS (threonine--tRNA ligase): enables, IDA PMID:10319817
- cspC (transcription antiterminator and regulator of mRNA stability CspC): enables, IDA PMID:10476034
- casD (type I-E CRISPR system Cascade subunit CasD): enables, IDA PMID:18703739; IDA PMID:25103409; IEA
- cspD (DNA replication inhibitor CspD): enables, IDA PMID:11260474
- sspB (ClpXP protease specificity-enhancing factor): enables, IMP PMID:14536075
- rne (ribonuclease E): enables, IMP PMID:15236960; IEA
- cspB (cold shock-like protein CspB): enables, IDA PMID:10476034
- bglG (transcriptional antiterminator BglG): enables, IDA PMID:1382312; IEA
- rho (transcription termination factor Rho): enables, IDA PMID:7509071; IEA
- rpsA (30S ribosomal subunit protein S1): enables, IDA PMID:15494393; IEA
- smpB (SsrA-binding protein): enables, IDA PMID:10393194; IEA; IBA
- era (30S ribosomal subunit maturation GTPase Era): enables, IDA PMID:10510227; IEA
- ybcJ (putative RNA-binding protein YbcJ): enables, IEA; ISS PMID:12837795
- cspE (transcription antiterminator and regulator of RNA stability CspE): enables, IDA PMID:10476034
- pcnB (poly(A) polymerase I): enables, IMP PMID:10361280; IEA
- casE (pre-CRISPR RNA endonuclease): enables, IDA PMID:25103409
- casA (type I-E CRISPR system Cascade subunit CasA): enables, IDA PMID:18703739; IDA PMID:25103409
- cspA (cold shock protein CspA): enables, IDA PMID:8995247
- hfq (RNA-binding protein Hfq): enables, IDA PMID:9774349; IEA; IBA
- pnp (polynucleotide phosphorylase): enables, EXP PMID:18812438; IPI with RNAcentral:URS0000B2BA01_10116 PMID:18812438; IEA
- casC (type I-E CRISPR system Cascade subunit CasC): enables, IDA PMID:25103409
- rapZ (RNase adaptor protein RapZ): enables, IDA PMID:23475961

Genes annotated directly: enables, IEA (62):
- cca (fused CCA tRNA nucleotidyltransferase/phosphohydrolase)
- csrA (carbon storage regulator)
- dbpA (ATP-dependent RNA helicase DbpA)
- deaD (ATP-dependent RNA helicase DeaD)
- ffh (signal recognition particle protein component)
- higB (ribosome-dependent mRNA interferase toxin HigB)
- hslR (heat shock protein Hsp15)
- infA (translation initiation factor IF-1)
- nusA (transcription termination/antitermination protein NusA)
- nusB (transcription antitermination protein NusB)
- pheT (phenylalanine--tRNA ligase subunit beta)
- proB (glutamate 5-kinase)
- proQ (RNA chaperone ProQ)
- rhlB (ATP-dependent RNA helicase RhlB)
- rlmB (23S rRNA 2'-O-ribose G2251 methyltransferase)
- rlmD (23S rRNA m(5)U1939 methyltransferase)
- rlmI (23S rRNA m(5)C1962 methyltransferase)
- rlmJ (23S rRNA m(6)A2030 methyltransferase)
- rlmL (fused 23S rRNA m(2)G2445 methyltransferase and 23S rRNA m(7)G2069 methyltransferase)
- rluA (23S rRNA pseudouridine(746) and tRNA pseudouridine(32) synthase)
- rluB (23S rRNA pseudouridine(2605) synthase)
- rluC (23S rRNA pseudouridine(955/2504/2580) synthase)
- rluD (23S rRNA pseudouridine(1911/1915/1917) synthase)
- rluE (23S rRNA pseudouridine(2457) synthase)
- rluF (23S rRNA pseudouridine(2604) and tRNA(Tyr) pseudouridine(35) synthase)
- rna (RNase I)
- rnb (RNase II)
- rnc (RNase III)
- rng (RNase G)
- rnhB (RNase HII)
- rnr (RNase R)
- rplA (50S ribosomal subunit protein L1)
- rplB (50S ribosomal subunit protein L2)
- rplF (50S ribosomal subunit protein L6)
- rplU (50S ribosomal subunit protein L21)
- rplX (50S ribosomal subunit protein L24)
- rplY (50S ribosomal subunit protein L25)
- rpsC (30S ribosomal subunit protein S3)
- rpsD (30S ribosomal subunit protein S4)
- rpsE (30S ribosomal subunit protein S5)
- rpsG (30S ribosomal subunit protein S7)
- rpsJ (30S ribosomal subunit protein S10)
- rpsM (30S ribosomal subunit protein S13)
- rpsS (30S ribosomal subunit protein S19)
- rpsT (30S ribosomal subunit protein S20)
- rsmB (16S rRNA m(5)C967 methyltransferase)
- rsmF (16S rRNA m(5)C1407 methyltransferase)
- rsuA (16S rRNA pseudouridine(516) synthase)
- selB (selenocysteyl-tRNA-specific translation elongation factor)
- symE (nucleoid-associated protein SymE)
- thiI (tRNA uridine 4-sulfurtransferase)
- trmH (tRNA (Gm18) 2'-O-methyltransferase)
- trmJ (tRNA Cm32/Um32 methyltransferase)
- trmL (tRNA (cytidine/uridine-2'-O)-ribose methyltransferase)
- truA (tRNA pseudouridine(38-40) synthase)
- truB (tRNA pseudouridine(55) synthase)
- truC (tRNA pseudouridine(65) synthase)
- truD (tRNA pseudouridine(13) synthase)
- tyrS (tyrosine--tRNA ligase)
- yfiF (putative methyltransferase YfiF)
- yhbY (ribosome assembly factor YhbY)
- yjtD (putative tRNA/rRNA methyltransferase YjtD)

Genes annotated directly: enables, IBA (5):
rplE, hrpA, rph, rpsI, cas3

Complexes and other annotated entities (3):
- lambdaN-dependent processive transcription antitermination complex: enables, IPI PMID:28452979
- RNA degradosome: enables, NAS PMID:29136196
- Transcription elongation complex: enables, IPI PMID:26132790

Further genes annotated to more specific terms (70):
- rsmA (16S rRNA (A(1518)/A(1519))-N(6)-dimethyltransferase)
- srmB (ATP-dependent RNA helicase SrmB)
- rpsO (30S ribosomal subunit protein S15)
- rplD (50S ribosomal subunit protein L4)
- hrpB (RNA-dependent NTPase HrpB)
- rplT (50S ribosomal subunit protein L20)
- dusB (tRNA-dihydrouridine synthase B)
- yjgA (putative ribosome biogenesis factor YjgA)
- rplV (50S ribosomal subunit protein L22)
- rplS (50S ribosomal subunit protein L19)
- dtd (D-aminoacyl-tRNA deacylase)
- rpmB (50S ribosomal subunit protein L28)
- glyS (glycine--tRNA ligase)
- tmcA (tRNA(Met) cytidine acetyltransferase)
- rpsN (30S ribosomal subunit protein S14)
- hicA (mRNA interferase toxin HicA)
- rpsK (30S ribosomal subunit protein S11)
- hflX (ribosome rescue factor HflX)
- metG (methionine--tRNA ligase)
- rplO (50S ribosomal subunit protein L15)
- yciO (putative RNA-binding protein YciO)
- suhB (Nus factor SuhB)
- acnB (AcnB)
- smrB (ribosome rescue factor SmrB)
- ykgO (50S ribosomal subunit protein L36B)
- qorA (putative quinone oxidoreductase 1)
- ygjH (putative tRNA-binding protein YgjH)
- rplC (50S ribosomal subunit protein L3)
- trmA (tRNA m(5)U54 methyltransferase)
- gltX (glutamate--tRNA ligase)
- rpsQ (30S ribosomal subunit protein S17)
- ileS (isoleucine--tRNA ligase)
- rplN (50S ribosomal subunit protein L14)
- rplJ (50S ribosomal subunit protein L10)
- pheS (phenylalanine--tRNA ligase)
- rnpA (RNase P protein component)
- rpsH (30S ribosomal subunit protein S8)
- rplI (50S ribosomal subunit protein L9)
- nfi (endonuclease V)
- lysU (lysyl-tRNA synthetase)
- trmO (tRNA m(6)t(6)A37 methyltransferase)
- pth (peptidyl-tRNA hydrolase)
- rplM (50S ribosomal subunit protein L13)
- rpsR (30S ribosomal subunit protein S18)
- rplK (50S ribosomal subunit protein L11)
- spfP (dual-function small protein SpfP)
- acnA (aconitate hydratase 1)
- rplR (50S ribosomal subunit protein L18)
- rplL (50S ribosomal subunit protein L12)
- rfaH (transcription antiterminator RfaH)
- rplW (50S ribosomal subunit protein L23)
- dusA (tRNA-dihydrouridine synthase A)
- rpmJ (50S ribosomal subunit protein L36)
- hypF (carbamoyl--)
- ibpA (small heat shock protein IbpA)
- rpsF (30S ribosomal subunit protein S6)
- accD (acetyl-CoA carboxyltransferase subunit beta)
- rpsL (30S ribosomal subunit protein S12)
- ettA (energy-dependent translational throttle protein EttA)
- yejK (nucleoid-associated protein YejK)
- epmA (EF-P-lysine lysyltransferase)
- rlmN (23S rRNA m(2)A2503 methyltransferase/tRNA m(2)A37 methyltransferase)
- rpmG (50S ribosomal subunit protein L33)
- tsaC (L-threonylcarbamoyladenylate synthase)
- lysS (lysine--tRNA ligase)
- dusC (tRNA-dihydrouridine(16) synthase)
- rplP (50S ribosomal subunit protein L16)
- rsgA (ribosome small subunit-dependent GTPase A)
- yajQ (nucleotide binding protein YajQ)
- arfA (alternative ribosome-rescue factor A)

Identifier: GO:0003723
Parent terms: is a nucleic acid binding
Child terms with annotated genes: tRNA binding (40); double-stranded RNA binding (5); single-stranded RNA binding (11); mRNA binding (23); 7S RNA binding (2); rRNA binding (51); misfolded RNA binding (1); regulatory RNA binding (2)
